Organism: Caenorhabditis elegans
Source: WormEnrichr library Phenotypes WormBase 2018
Set type: genes associated with a phenotype

Genes (12):
bro-1, ceh-22, egl-27, gon-14, gon-16, nhr-25, oac-48, pop-1, rnt-1, sys-1, tcl-2, tlp-1

Gene list: phasmid dye filling defect WBPhenotype:0002211
